mucus secretion
Sus scrofa, Gene Ontology annotations

The regulated release of mucus by the mucosa. Mucus is a viscous slimy secretion consisting of mucins and various inorganic salts dissolved in water, with suspended epithelial cells and leukocytes. The mucosa, or mucous membrane, is the membrane covered with epithelium that lines the tubular organs of the body. Mucins are carbohydrate-rich glycoproteins that have a lubricating and protective function.

Identifier: GO:0070254
Synonyms: mucus production
Parent terms: is a body fluid secretion; is a secretion by tissue
Aspect: biological process
Evidence codes: IBA biological aspect of ancestor; IEA electronic annotation

Genes annotated directly (1):
- VAMP8 (vesicle associated membrane protein 8): involved in, IBA; IEA
